Schwann cell proliferation (GO:0014010)
Danio rerio, FishEnrichr library GO Biological Process GeneRIF Predicted zscore

Set type: genes predicted for the term from their co-expression with genes already linked to it

Genes (77):
abrab ahr2 aplnra aqp3a atf6 cav1 cd2ap cdh1 cdx1a cdx4 cldnb clint1a col12a1b crabp2b crb3a csrp1a ctsk cyp26a1 dlx3b draxina dusp6 egfra erbb2 erbb3b foxc1b
foxq1a foxq1b grhl1 il6st inppl1a ism1 jupa klf2a klf9 krt8 lamb1a lef1 lrp5 met mmp14b mmp15b msgn1 musk myo1cb myod1 net1 nox1 pdlim5a piezo1 plxnb2a.1
prdm1a ptgs2a quob slc20a1b snai1b sox10 sox9a sox9b spns2 spry4 stat3 stat6 sulf1 tbx16l tfap2c tgfb1a tnfrsf1a tnr tp53bp2a tp63 vclb wnt3a wnt5b wwtr1 yap1
ybx1 zdhhc16a
